# abnormal seminiferous tubule size

Organism: Mus musculus (genes given as human orthologs)
Source: Harmonizome dataset MPO Gene-Phenotype Associations
Set type: phenotype
Association: gene-phenotype associations from phenotyping studies of knockout mice
Measurement: association by various assays depending on phenotype

alteration in the diameter of the tubules in the testes where spermatogenesis occurs (Mammalian Phenotype Ontology, MP_0006307)

Genes (76):
- ADRA1B (adrenoceptor alpha 1B)
- SYCP3 (synaptonemal complex protein 3)
- TDRD5 (tudor domain containing 5)
- CNBD2 (cyclic nucleotide binding domain containing 2)
- SPINK2 (serine peptidase inhibitor Kazal type 2)
- NKD1 (NKD inhibitor of Wnt signaling pathway 1)
- CGA (glycoprotein hormones, alpha polypeptide)
- B4GALT1 (beta-1,4-galactosyltransferase 1)
- H2AX (H2A.X variant histone)
- MYBL1 (MYB proto-oncogene like 1)
- PPP1CC (protein phosphatase 1 catalytic subunit gamma)
- BMP8B (bone morphogenetic protein 8b)
- LMNA (lamin A/C)
- ADRM1 (ADRM1 26S proteasome ubiquitin receptor)
- MOV10L1 (Mov10 like RNA helicase 1)
- KISS1R (KISS1 receptor)
- FANCA (FA complementation group A)
- FSHB (follicle stimulating hormone subunit beta)
- TASP1 (taspase 1)
- GTF2A1 (general transcription factor IIA subunit 1)
- CREM (cAMP responsive element modulator)
- MAP7 (microtubule associated protein 7)
- FSHR (follicle stimulating hormone receptor)
- RBP1 (retinol binding protein 1)
- AR (androgen receptor)
- WWOX (WW domain containing oxidoreductase)
- DDX4 (DEAD-box helicase 4)
- KDM4D (lysine demethylase 4D)
- BUB1 (BUB1 mitotic checkpoint serine/threonine kinase)
- M1AP (meiosis 1 associated protein)
- LIMK2 (LIM domain kinase 2)
- ARX (aristaless related homeobox)
- TBPL1 (TATA-box binding protein like 1)
- CDK2 (cyclin dependent kinase 2)
- SIX5 (SIX homeobox 5)
- TPST2 (tyrosylprotein sulfotransferase 2)
- RNF17 (ring finger protein 17)
- HSPA4 (heat shock protein family A (Hsp70) member 4)
- SNAI2 (snail family transcriptional repressor 2)
- MCM8 (minichromosome maintenance 8 homologous recombination repair factor)
- GNRHR (gonadotropin releasing hormone receptor)
- SPO11 (SPO11 initiator of meiotic double strand breaks)
- PICK1 (protein interacting with PRKCA 1)
- OCA2 (OCA2 melanosomal transmembrane protein)
- SIRT1 (sirtuin 1)
- CNOT7 (CCR4-NOT transcription complex subunit 7)
- LHCGR (luteinizing hormone/choriogonadotropin receptor)
- CDK4 (cyclin dependent kinase 4)
- MDC1 (mediator of DNA damage checkpoint 1)
- HOXA10 (homeobox A10)
- AKT1 (AKT serine/threonine kinase 1)
- SYCP1 (synaptonemal complex protein 1)
- GALNT3 (polypeptide N-acetylgalactosaminyltransferase 3)
- ZC3HC1 (zinc finger C3HC-type containing 1)
- LOC101929327
- ROR2 (ROR family WNT receptor 2)
- HSF2 (heat shock transcription factor 2)
- NXF2 (nuclear RNA export factor 2)
- EHD4 (EH domain containing 4)
- PATZ1 (POZ/BTB and AT hook containing zinc finger 1)
- SYCP2 (synaptonemal complex protein 2)
- KATNAL1 (katanin catalytic subunit A1 like 1)
- PUM1 (pumilio RNA binding family member 1)
- HMGA1 (high mobility group AT-hook 1)
- FYN (FYN proto-oncogene, Src family tyrosine kinase)
- DAZAP1 (DAZ associated protein 1)
- BCL2L2 (BCL2 like 2)
- EGR1 (early growth response 1)
- PROKR2 (prokineticin receptor 2)
- OVOL1 (ovo like transcriptional repressor 1)
- UBB (ubiquitin B)
- RAD23B (RAD23 nucleotide excision repair protein B)
- NHLH2 (nescient helix-loop-helix 2)
- NOS2 (nitric oxide synthase 2)
- PAPOLB (poly(A) polymerase beta)
- RANBP9 (RAN binding protein 9)

Link: http://www.informatics.jax.org/searches/Phat.cgi?id=MP:0006307
